Progenitor cells, Cornea
Homo sapiens, singleCellBase

Subtypes: Limbal progenitor cells (LPCs)
Papers: Single-cell transcriptomics identifies limbal stem cell population and cell types mapping its differentiation trajectory in limbal basal epithelium of Human cornea
Tissue: Cornea

Markers, PMID 33388438 (14):
DCN, IFITM3, ITM2A, KRT14, KRT15, KRT19, LTB4R, MMP10, PLIN2DEGS1, POSTN, SLC2A3, SLC6A6, SLPI, TCF4
